GO0008076 voltage gated potassium channel complex
Rattus norvegicus, miEAA, miRWalk GO mature

microRNAs (2):
rno-miR-128-3p, rno-miR-146a-5p
